GO term: S-methylmethionine cycle
Species: Drosophila melanogaster
Database: Gene Ontology annotations
Description: A cyclic series of interconversions involving S-methyl-L-methionine, S-adenosyl-L-homocysteine, S-adenosyl-L-methionine, L-homocysteine, and L-methionine. Converts the methionine group of adenosylmethionine back to free methionine, and may serve regulate the cellular adenosylmethionine level.
Identifier: GO:0033528
Parent terms: is a S-methylmethionine metabolic process
Aspect: biological process
Evidence codes: IBA biological aspect of ancestor

Genes annotated directly (2):
- CG10621 (uncharacterized protein): involved in, IBA
- Bhmt (Betaine-homocysteine S-methyltransferase): involved in, IBA
